Organism: Mus musculus
Source: Gene Ontology annotations
Aspect: biological process
Evidence codes: IEA electronic annotation; IGI genetic interaction; IMP mutant phenotype; ISO sequence orthology

Genes annotated directly (7):
- Mef2c (myocyte enhancer factor 2C): involved in, IMP PMID:16680724
- Myocd (myocardin): acts upstream of or within, IMP (occurs in ventricle cardiac muscle; results in acquisition of features of regular ventricular cardiac myocyte) PMID:21357509
- Nrg1 (neuregulin 1): involved in, ISO
- Rara (retinoic acid receptor, alpha): acts upstream of or within, IMP PMID:9428411 | involved in, IEA
- Rarb (retinoic acid receptor, beta): acts upstream of or within, IMP PMID:9428411 | involved in, IEA
- Rxra (retinoid X receptor alpha): acts upstream of or within, IGI with Rxrb PMID:9428411; IMP PMID:9428411
- Rxrb (retinoid X receptor beta): acts upstream of or within, IGI with Rxra PMID:9428411; IMP PMID:9428411

Further genes annotated to more specific terms (12):
- Atg5 (autophagy related 5)
- Bmp10 (bone morphogenetic protein 10)
- Ccnb1 (cyclin B1)
- Cdk1 (cyclin dependent kinase 1)
- Fhl2 (four and a half LIM domains 2)
- Hey2 (hairy/enhancer-of-split related with YRPW motif 2)
- Lmna (lamin A)
- Myh10 (myosin, heavy polypeptide 10, non-muscle)
- Nkx2-5 (NK2 homeobox 5)
- Nkx2-6 (NK2 homeobox 6)
- Pitx2 (paired-like homeodomain transcription factor 2)
- Prox1 (prospero homeobox 1)

GO term: ventricular cardiac muscle cell differentiation
The process in which a relatively unspecialized cell acquires specialized features of a ventricular cardiac muscle cell. Cardiac muscle cells are striated muscle cells that are responsible for heart contraction. The ventricle is the part of the heart that pumps blood out of the organ.
Identifier: GO:0055012
Synonyms: ventricular cardiomyocyte differentiation; ventricular heart muscle cell differentiation
Parent terms: is a cardiac muscle cell differentiation
Child terms with annotated genes: ventricular cardiac muscle cell development (12)
